Brassica juncea: curated Gene Ontology annotations
Source: UniProt-GOA
Evidence codes: IPI physical interaction; ISS sequence or structural similarity; TAS traceable author statement

ATP binding (molecular function, GO:0005524)
- GSH2 (Glutathione synthetase, chloroplastic): enables, ISS

glutathione binding (molecular function, GO:0043295)
- GSH2: enables, ISS

identical protein binding (molecular function, GO:0042802)
- HMGS1 (Hydroxymethylglutaryl-CoA synthase): enables, IPI with UniProtKB:Q9M6U3 PMID:16864776

magnesium ion binding (molecular function, GO:0000287)
- GSH2: enables, ISS

methionine adenosyltransferase activity (molecular function, GO:0004478)
- MSAMS2 (S-adenosylmethionine synthase 2): enables, ISS
- MSAMS4 (S-adenosylmethionine synthase 4): enables, ISS
- SAMS1 (S-adenosylmethionine synthase 1): enables, ISS
- MSAMS3 (S-adenosylmethionine synthase 3): enables, ISS
- MSAMS5 (S-adenosylmethionine synthase 5): enables, ISS

protein homodimerization activity (molecular function, GO:0042803)
- GSH2: enables, ISS

response to salt stress (biological process, GO:0009651)
- GLY I (Lactoylglutathione lyase): involved in, TAS PMID:18943070

response to water deprivation (biological process, GO:0009414)
- GLY I: involved in, TAS PMID:18943070

chloroplast membrane (cellular component, GO:0031969)
- ERD4 (CSC1-like protein ERD4): located in, TAS PMID:22431979
